Gene list: interstrand cross-link repair (GO:0036297)
Species: Saccharomyces cerevisiae
Database: YeastEnrichr library GO Biological Process 2018
Set type: genes annotated to a Gene Ontology biological process

Genes (10):
CHL1, EXO5, MGM101, MPH1, MSH2, MSH6, PSO2, RAD1, RAD14, SLX4
